Gene list: PMC4632709 F3
Species: Homo sapiens
Database: Enrichr library PFOCR Pathways 2023
Study: PMC4632709
Set type: genes read from a pathway figure of a published paper
Resource: https://pfocr.wikipathways.org/

Genes (29):
CCNB1, CCNB1-PS, CD24, CSTF3, DDX39B, EIF3G, HNRNPA2B1, HNRNPH1, HNRNPH3, MBNL1, MED10, MED18, MED19, MED20, MED22, MED31, MED4, MED9, MYC, NFE2L2, PCBP1, POLR2E, POLR2J, PTEN, SCAF11,
SPEN, SRSF1, TRA2B, YTHDC1
